Organism: Rattus norvegicus
Source: miEAA, GO Annotations indirect mature

microRNAs (2):
- rno-miR-133a-3p
- rno-miR-133b-3p

microRNA set: D-glucose transmembrane transporter activity (GO:0055056)
